CDY2B
Homo sapiens, miEAA, miRTarBase mature

microRNAs (2):
hsa-miR-128-3p, hsa-miR-122-5p
